# ZNF263 (zinc finger protein 263) (part 3 of 5)

Organism: Homo sapiens
Source: TFLink, small- and large-scale evidence

Targets, continued:
IRF4, IRF5, IRF6, IRF7, IRF8, IRF9, IRGC, IRGQ, IRS1, IRS2, IRS4, IRX2, IRX3, IRX4, IRX5, IRX6, ISCA1, ISCA2, ISCU, ISG15, ISG20, ISG20L2, ISL1, ISL2, ISLR,
ISLR2, ISM1, ISM2, ISOC1, ISOC2, IST1, ISY1, ISYNA1, ITCH, ITFG1, ITFG2, ITGA1, ITGA10, ITGA11, ITGA2, ITGA2B, ITGA3, ITGA4, ITGA5, ITGA6, ITGA7, ITGA8, ITGA9, ITGAD, ITGAE,
ITGAL, ITGAM, ITGAV, ITGAX, ITGB1, ITGB1BP1, ITGB1BP2, ITGB2, ITGB3, ITGB3BP, ITGB4, ITGB5, ITGB7, ITGB8, ITIH1, ITIH4, ITIH5, ITIH6, ITK, ITLN2, ITM2A, ITM2C, ITPA, ITPK1, ITPKA,
ITPKB, ITPKC, ITPR1, ITPR2, ITPR3, ITPRID1, ITPRID2, ITPRIP, ITPRIPL1, ITPRIPL2, ITSN1, ITSN2, IVD, IVL, IVNS1ABP, IWS1, IZUMO1, IZUMO1R, IZUMO2, IZUMO4, JADE1, JADE2, JADE3, JAG1, JAG2,
JAGN1, JAK1, JAK2, JAK3, JAKMIP2, JAKMIP3, JAM3, JARID2, JAZF1, JCAD, JDP2, JKAMP, JMJD1C, JMJD4, JMJD6, JMJD8, JMY, JOSD1, JOSD2, JPH1, JPH3, JPH4, JPT1, JPT2, JRK,
JRKL, JSRP1, JTB, JUN, JUNB, JUND, JUP, KALRN, KANK1, KANK2, KANK3, KANSL1, KANSL1L, KANSL2, KANSL3, KANTR, KARS1, KASH5, KAT14, KAT2A, KAT2B, KAT5, KAT6A, KAT6B, KAT7,
KAT8, KATNA1, KATNAL1, KATNAL2, KATNB1, KATNBL1, KATNIP, KAZALD1, KAZN, KBTBD12, KBTBD2, KBTBD3, KBTBD4, KBTBD6, KBTBD7, KCMF1, KCNA1, KCNA10, KCNA3, KCNA4, KCNA5, KCNA6, KCNAB1, KCNAB2, KCNAB3,
KCNB1, KCNB2, KCNC1, KCNC2, KCNC3, KCNC4, KCND1, KCND2, KCND3, KCNE2, KCNE3, KCNF1, KCNG1, KCNG3, KCNG4, KCNH1, KCNH2, KCNH3, KCNH4, KCNH7, KCNH8, KCNIP1, KCNIP3, KCNJ10, KCNJ11,
KCNJ12, KCNJ15, KCNJ2, KCNJ3, KCNJ4, KCNJ5, KCNJ5-AS1, KCNJ6, KCNJ8, KCNK1, KCNK12, KCNK13, KCNK15, KCNK16, KCNK17, KCNK2, KCNK3, KCNK4, KCNK5, KCNK6, KCNK7, KCNMA1, KCNMB1, KCNMB4, KCNN1,
KCNN2, KCNN3, KCNN4, KCNQ1, KCNQ2, KCNQ3, KCNQ4, KCNQ5, KCNS1, KCNS2, KCNS3, KCNT1, KCNV1, KCP, KCTD1, KCTD10, KCTD11, KCTD13, KCTD14, KCTD15, KCTD16, KCTD17, KCTD18, KCTD2, KCTD20,
KCTD21, KCTD3, KCTD5, KCTD6, KCTD7, KCTD8, KCTD9, KDELR1, KDELR2, KDELR3, KDF1, KDM1A, KDM1B, KDM2A, KDM2B, KDM3A, KDM3B, KDM4A, KDM4B, KDM5A, KDM5B, KDM5C, KDM6A, KDM6B, KDM7A,
KDM8, KDR, KDSR, KEAP1, KEL, KHDC1, KHDC1L, KHDC4, KHDRBS1, KHDRBS2, KHDRBS3, KHK, KHNYN, KHSRP, KIAA0040, KIAA0232, KIAA0319, KIAA0319L, KIAA0513, KIAA0586, KIAA0753, KIAA0825, KIAA0930, KIAA1143, KIAA1191,
KIAA1217, KIAA1328, KIAA1549, KIAA1549L, KIAA1586, KIAA1614, KIAA1671, KIAA1958, KIAA2012, KIAA2013, KICS2, KIDINS220, KIF11, KIF13A, KIF14, KIF15, KIF17, KIF18A, KIF18B, KIF19, KIF1A, KIF1B, KIF1C, KIF20A, KIF20B,
KIF21A, KIF21B, KIF22, KIF23, KIF25, KIF26A, KIF26B, KIF27, KIF2A, KIF2B, KIF2C, KIF3A, KIF3C, KIF4A, KIF5A, KIF5B, KIF5C, KIF7, KIF9, KIFBP, KIFC1, KIFC2, KIFC3, KIN, KIR2DL4,
KIR3DX1, KIRREL1, KIRREL2, KIRREL3, KISS1, KISS1R, KIT, KITLG, KIZ, KLC1, KLC2, KLC4, KLF10, KLF11, KLF13, KLF15, KLF16, KLF2, KLF3, KLF4, KLF5, KLF6, KLF9, KLHDC1, KLHDC10,
KLHDC2, KLHDC3, KLHDC4, KLHDC8A, KLHDC8B, KLHDC9, KLHL10, KLHL11, KLHL12, KLHL13, KLHL17, KLHL18, KLHL2, KLHL20, KLHL21, KLHL22, KLHL23, KLHL25, KLHL26, KLHL27, KLHL28, KLHL29, KLHL3, KLHL32, KLHL35,
KLHL36, KLHL40, KLHL42, KLHL6, KLHL7, KLK1, KLK15, KLK2, KLK4, KLK5, KLK6, KLK7, KLK8, KLKB1, KLLN, KLRC1, KLRF2, KLRG1, KLRG2, KMT2A, KMT2B, KMT2C, KMT2D, KMT2E, KMT5A,
KMT5B, KMT5C, KNCN, KNDC1, KNL1, KNOP1, KNSTRN, KNTC1, KPLCE, KPNA1, KPNA2, KPNA3, KPNA4, KPNA5, KPNA6, KPNB1, KPTN, KRABD2, KRABD3, KRABD5, KRAS, KRCC1, KREMEN1, KREMEN2, KRI1,
KRIT1, KRR1, KRT10, KRT10-AS1, KRT15, KRT17, KRT18, KRT19, KRT20, KRT24, KRT3, KRT33B, KRT36, KRT37, KRT4, KRT5, KRT6A, KRT76, KRT78, KRT79, KRT8, KRT80, KRT81, KRT82, KRT85,
KRT86, KRT9, KRTAP1-1, KRTAP10-2, KRTAP10-4, KRTAP10-5, KRTAP10-6, KRTAP10-7, KRTAP13-3, KRTAP19-1, KRTAP19-7, KRTAP23-1, KRTAP26-1, KRTAP29-1, KRTAP5-5, KRTAP5-6, KRTAP8-1, KRTCAP2, KRTCAP3, KRTDAP, KSR1, KSR2, KTI12, KTN1, KXD1,
KYAT1, KYAT3, L1CAM, L2HGDH, L3HYPDH, L3MBTL1, L3MBTL3, L3MBTL4, LACC1, LACRT, LACTB, LACTB2, LACTBL1, LAD1, LAG3, LAGE3, LAIR1, LAMA1, LAMA3, LAMA4, LAMA5, LAMB1, LAMB2, LAMB3, LAMB4,
LAMC1, LAMC2, LAMC3, LAMP1, LAMP3, LAMP5, LAMTOR1, LAMTOR2, LAMTOR3, LAMTOR4, LAMTOR5, LANCL2, LANCL3, LAPTM4A, LAPTM5, LARGE1, LARGE2, LARP1, LARP1B, LARP4, LARP4B, LARP6, LARP7, LARS1, LARS2,
LAS1L, LASP1, LASP1NB, LAT, LAT2, LATS1, LATS2, LAX1, LBH, LBHD1, LBR, LBX1, LBX2, LCA5, LCA5L, LCAT, LCE1E, LCE2A, LCE3A, LCE3E, LCK, LCLAT1, LCMT1, LCMT2, LCN10,
LCN12, LCN15, LCN2, LCN6, LCN8, LCN9, LCNL1, LCOR, LCORL, LCP1, LCTL, LDAF1, LDAH, LDB1, LDB2, LDB3, LDHA, LDHB, LDHC, LDHD, LDLR, LDLRAD1, LDLRAD2, LDLRAD3, LDLRAD4,
LDLRAP1, LEAP2, LEF1, LEFTY1, LEFTY2, LEKR1, LEMD1, LEMD2, LEMD3, LENEP, LENG1, LENG8, LEO1, LEP, LEPR, LEPROT, LEPROTL1, LETM1, LETM2, LETMD1, LFNG, LGALS1, LGALS12, LGALS13, LGALS14,
LGALS3, LGALS3BP, LGALS7, LGALS8, LGALS9, LGALS9C, LGI2, LGI3, LGI4, LGMN, LGR4, LGR5, LGR6, LHB, LHCGR, LHFPL2, LHFPL3, LHFPL4, LHFPL5, LHFPL6, LHFPL7, LHPP, LHX1, LHX2, LHX3,
LHX4, LHX6, LIAS, LIAT1, LIF, LIFR, LIG1, LIG3, LIG4, LILRA1, LILRA2, LILRB3, LILRB4, LIM2, LIMA1, LIMCH1, LIMD1, LIMD2, LIME1, LIMK1, LIMK2, LIMS1, LIMS2, LIN28A, LIN37,
LIN52, LIN54, LIN7A, LIN7B, LIN7C, LIN9, LINC02881, LINC02961, LINC03040, LINC03042, LINGO1, LINGO4, LINS1, LIPA, LIPC, LIPE, LIPG, LIPJ, LIPT1, LIPT2, LITAF, LITAFD, LIX1, LIX1L, LKAAEAR1,
LLGL1, LLGL2, LLPH, LMAN1L, LMAN2, LMAN2L, LMBR1, LMBR1L, LMBRD1, LMBRD2, LMCD1, LMF1, LMF2, LMLN, LMNA, LMNB1, LMNB2, LMNTD1, LMNTD2, LMO1, LMO2, LMO3, LMO4, LMO7, LMOD1,
LMOD2, LMTK1, LMTK2, LMTK3, LMX1B, LNP1, LNPEP, LNPK, LNX1, LNX2, LOC101059915, LOC102723971, LOC102724560, LOC102724594, LOC102724652, LOC112694756, LOC114841037, LOC400499, LOC402624, LOC645967, LOC730098, LONP1, LONP2, LONRF1, LONRF2,
LONRF3, LORICRIN, LOX, LOXHD1, LOXL1, LOXL3, LOXL4, LPAR1, LPAR2, LPAR3, LPAR5, LPAR6, LPCAT1, LPCAT2, LPCAT3, LPCAT4, LPGAT1, LPIN1, LPIN3, LPL, LPO, LPP, LPXN, LRAT, LRATD1,
LRATD2, LRBA, LRCH1, LRCH2, LRCH3, LRCH4, LRCOL1, LRFN2, LRFN3, LRFN4, LRGUK, LRIF1, LRIG2, LRIG3, LRMDA, LRP1, LRP10, LRP11, LRP12, LRP2, LRP2BP, LRP3, LRP5, LRP5L, LRP6,
LRP8, LRPAP1, LRPPRC, LRR1, LRRC1, LRRC10B, LRRC14, LRRC14B, LRRC18, LRRC2, LRRC20, LRRC23, LRRC24, LRRC25, LRRC26, LRRC27, LRRC28, LRRC3, LRRC32, LRRC34, LRRC36, LRRC37A3, LRRC37B, LRRC3B, LRRC3C,
LRRC4, LRRC40, LRRC41, LRRC42, LRRC45, LRRC46, LRRC47, LRRC49, LRRC4B, LRRC4C, LRRC56, LRRC57, LRRC58, LRRC59, LRRC61, LRRC63, LRRC7, LRRC71, LRRC73, LRRC74B, LRRC75A, LRRC75B, LRRC8A, LRRC8B, LRRC8C,
LRRC8D, LRRC8E, LRRD1, LRRFIP1, LRRFIP2, LRRK1, LRRK2, LRRN1, LRRN2, LRRN4, LRRN4CL, LRRTM3, LRSAM1, LRTOMT, LRWD1, LSG1, LSM1, LSM10, LSM11, LSM14A, LSM14B, LSM2, LSM3, LSM4, LSM5,
LSM6, LSM7, LSM8, LSMEM2, LSP1, LSR, LSS, LST1, LTA4H, LTAP1, LTB, LTBP1, LTBP2, LTBP3, LTBP4, LTBR, LTC4S, LTF, LTK, LTN1, LTO1, LTV1, LUC7L, LUC7L2, LUC7L3,
LURAP1, LURAP1L, LUZP1, LUZP4, LVRN, LXN, LY6D, LY6E, LY6G5B, LY6G5C, LY6G6C, LY6G6D, LY6G6E, LY6G6F, LY6L, LY75, LYAR, LYG2, LYL1, LYN, LYNX1, LYPD1, LYPD3, LYPD5, LYPD6,
LYPD6B, LYPD8, LYPLA1, LYPLA2, LYPLAL1, LYRM1, LYRM2, LYRM4, LYRM7, LYRM9, LYSET, LYSMD1, LYSMD2, LYSMD3, LYSMD4, LYST, LYZL6, LZIC, LZTFL1, LZTR1, LZTS2, LZTS3, M1AP, M6PR, MAB21L1,
MAB21L2, MAB21L3, MAB21L4, MACF1, MACIR, MACO1, MACROD1, MACROD2, MACROH2A1, MACROH2A2, MAD1L1, MAD2L1, MAD2L1BP, MAD2L2, MADCAM1, MADD, MAEA, MAEL, MAF, MAF1, MAFA, MAFB, MAFF, MAFG, MAFK,
MAG, MAGEA10, MAGEA11, MAGEA8, MAGEB1, MAGEB2, MAGEC1, MAGEC3, MAGED1, MAGEE2, MAGEF1, MAGEH1, MAGI1, MAGI2, MAGI3, MAGIX, MAGOH, MAGOHB, MAGT1, MAIP1, MAK, MAK16, MAL2, MALL, MALRD1,
MALSU1, MALT1, MAMDC4, MAML1, MAML2, MAML3, MAMLD1, MAMSTR, MAN1A1, MAN1A2, MAN1B1, MAN1C1, MAN2A1, MAN2A2, MAN2B1, MAN2B2, MAN2C1, MANBA, MANBAL, MANEA, MANEAL, MANF, MANSC1, MAOA, MAP1A,
MAP1B, MAP1LC3A, MAP1LC3B, MAP1LC3B2, MAP1S, MAP2, MAP2K1, MAP2K2, MAP2K3, MAP2K5, MAP2K6, MAP2K7, MAP3K1, MAP3K10, MAP3K11, MAP3K12, MAP3K13, MAP3K14, MAP3K15, MAP3K19, MAP3K2, MAP3K20, MAP3K21, MAP3K3, MAP3K4,
MAP3K5, MAP3K6, MAP3K7, MAP3K7CL, MAP3K8, MAP3K9, MAP4, MAP4K1, MAP4K2, MAP4K3, MAP4K4, MAP4K5, MAP6, MAP6D1, MAP7, MAP7D1, MAP7D2, MAP7D3, MAPDA, MAPK1, MAPK10, MAPK11, MAPK12, MAPK13, MAPK14,
MAPK1IP1L, MAPK3, MAPK4, MAPK6, MAPK7, MAPK8, MAPK8IP1, MAPK8IP2, MAPK8IP3, MAPK9, MAPKAP1, MAPKAPK2, MAPKAPK3, MAPKAPK5, MAPKBP1, MAPRE2, MAPRE3, MAPT, MARCHF1, MARCHF10, MARCHF2, MARCHF3, MARCHF4, MARCHF5, MARCHF6,
MARCHF7, MARCHF8, MARCHF9, MARCKS, MARCKSL1, MARF1, MARK1, MARK2, MARK3, MARK4, MARS1, MARS2, MARVELD1, MARVELD2, MAS1, MASP1, MASP2, MAST1, MAST2, MAST3, MAST4, MASTL, MAT1A, MAT2A, MAT2B,
MATCAP1, MATCAP2, MATK, MATN1, MATN2, MATN3, MATN4, MATR3, MAU2, MAVS, MAX, MAZ, MB, MB21D2, MBD1, MBD2, MBD3, MBD3L1, MBD4, MBD5, MBD6, MBIP, MBLAC1, MBLAC2, MBNL1,
MBNL3, MBOAT1, MBOAT2, MBOAT7, MBP, MBTD1, MBTPS1, MBTPS2, MC1R, MC4R, MC5R, MCAM, MCAT, MCC, MCCC1, MCCC2, MCCD1, MCEE, MCF2L, MCF2L2, MCFD2, MCIDAS, MCL1, MCM10, MCM2,
MCM3, MCM3AP, MCM4, MCM5, MCM6, MCM7, MCM8, MCM9, MCMBP, MCMDC2, MCOLN1, MCOLN2, MCOLN3, MCPH1, MCRIP1, MCRIP2, MCRS1, MCTP1, MCTP2, MCU, MCUB, MCUR1, MDC1, MDFI, MDFIC,
MDGA1, MDH1, MDH1B, MDH2, MDK, MDM2, MDM4, MDN1, MDP1, MDS2, ME1, ME2, MEA1, MEAF6, MEAK7, MECOM, MECP2, MECR, MED1, MED10, MED11, MED12, MED12L, MED13, MED13L,
MED14, MED15, MED16, MED17, MED18, MED19, MED20, MED21, MED22, MED23, MED24, MED25, MED26, MED27, MED28, MED29, MED30, MED31, MED4, MED8, MED9, MEF2A, MEF2B, MEF2C, MEF2D,
MEFV, MEGF10, MEGF11, MEGF6, MEGF8, MEGF9, MEI1, MEIKIN, MEIOC, MEIOSIN, MEIS1, MEIS2, MEIS3, MELK, MELTF, MEMO1, MEN1, MEOX1, MEOX2, MEPCE, MERTK, MESD, MESP2, MEST, MET,
METAP1, METAP1D, METAP2, METRN, METRNL, METTL1, METTL13, METTL14, METTL15, METTL16, METTL17, METTL18, METTL21A, METTL22, METTL23, METTL25, METTL25B, METTL26, METTL27, METTL2B, METTL3, METTL4, METTL5, METTL6, METTL8,
METTL9, MEX3A, MEX3B, MEX3C, MEX3D, MFAP1, MFAP2, MFAP3, MFAP3L, MFAP4, MFF, MFGE8, MFHAS1, MFN1, MFN2, MFNG, MFRP, MFSD1, MFSD11, MFSD12, MFSD2A, MFSD2B, MFSD6, MFSD6L, MFSD8,
MGA, MGAM, MGAM2, MGARP, MGAT1, MGAT2, MGAT3, MGAT4A, MGAT4B, MGAT4C, MGAT5, MGAT5B, MGLL, MGME1, MGRN1, MGST2, MGST3, MIA, MIA-RAB4B, MIA2, MIA3, MIB1, MIB2, MICAL1, MICAL2,
MICAL3, MICALL1, MICALL2, MICB, MICOS10, MICOS10-NBL1, MICOS13, MICU1, MICU2, MID1, MID1IP1, MIDEAS, MIDN, MIEF1, MIEF2, MIER1, MIER2, MIER3, MIF, MIF4GD, MIGA2, MIIP, MIMS1, MINAR1, MINDY1,
MINDY2, MINDY4B, MINK1, MINPP1, MIOS, MIOX, MIP, MIPEP, MIPOL1, MIR1915HG, MIR9-1HG, MIS12, MIS18A, MIS18BP1, MISFA, MISO1, MISP, MISP3, MITD1, MITF, MIX23, MIXL1, MKI67, MKKS, MKLN1,
MKNK1, MKNK2, MKRN1, MKRN2, MKRN2OS, MKRN3, MKS1, MKX, MLC1, MLEC, MLF1, MLF2, MLH1, MLIP, MLKL, MLLT1, MLLT10, MLLT11, MLLT3, MLLT6, MLN, MLNR, MLST8, MLX, MLXIP,
MLXIPL, MLYCD, MMACHC, MMADHC, MMD, MME, MMEL1, MMP10, MMP11, MMP12, MMP15, MMP16, MMP17, MMP24, MMP24OS, MMP25, MMP28, MMP7, MMRN2, MMS19, MMS22L, MMUT, MN1, MNAT1, MND1,
MNMIP1, MNS1, MNT, MNX1, MOAP1, MOB1A, MOB1B, MOB3A, MOB3B, MOB3C, MOB4, MOCOS, MOCS1, MOCS2, MOCS3, MOG, MOGAT2, MOGAT3, MOGS, MOK, MON1B, MON2, MORC2, MORC3, MORC4,
MORF4L1, MORF4L2, MORN1, MORN2, MORN4, MOS, MOSMO, MOSPD1, MOSPD2, MOSPD3, MOV10, MOV10L1, MOXD1, MPC1, MPC1L, MPC2, MPDU1, MPDZ, MPG, MPHOSPH10, MPHOSPH6, MPHOSPH8, MPHOSPH9, MPI, MPIG6B,
MPLKIP, MPND, MPO, MPP1, MPP2, MPP3, MPPE1, MPPED2, MPRIP, MPST, MPV17, MPV17L2, MPZ, MPZL1, MPZL2, MPZL3, MR1, MRAP, MRC2, MRE11, MRFAP1, MRFAP1L1, MRGBP, MRGPRD, MRGPRE,
MRGPRF, MRGPRG, MRI1, MRM1, MRM2, MRM3, MRNIP, MRO, MROH1, MROH5, MROH6, MROH7, MROH8, MRPL1, MRPL10, MRPL11, MRPL12, MRPL13, MRPL14, MRPL15, MRPL16, MRPL17, MRPL18, MRPL19, MRPL2,
MRPL20, MRPL21, MRPL22, MRPL23, MRPL24, MRPL27, MRPL28, MRPL3, MRPL30, MRPL32, MRPL33, MRPL34, MRPL35, MRPL36, MRPL37, MRPL38, MRPL39, MRPL4, MRPL40, MRPL41, MRPL42, MRPL43, MRPL44, MRPL45, MRPL46,
MRPL47, MRPL48, MRPL49, MRPL50, MRPL51, MRPL52, MRPL53, MRPL54, MRPL55, MRPL57, MRPL58, MRPL9, MRPS10, MRPS11, MRPS12, MRPS14, MRPS15, MRPS16, MRPS17, MRPS18A, MRPS18B, MRPS18C, MRPS2, MRPS21, MRPS22,
MRPS23, MRPS24, MRPS25, MRPS26, MRPS27, MRPS28, MRPS30, MRPS31, MRPS33, MRPS34, MRPS35, MRPS6, MRPS7, MRPS9, MRS2, MRTFA, MRTFB, MRTO4, MS4A13, MS4A6A, MSANTD1, MSANTD2, MSANTD3, MSANTD4, MSC,
MSH2, MSH3, MSH4, MSH5, MSH6, MSI1, MSI2, MSL1, MSL3, MSLN, MSLNL, MSMB, MSMO1, MSMP, MSN, MSR1, MSRB1, MSRB2, MSRB3, MST1, MST1R, MSTO1, MSX1, MSX2, MT-CO1,
MT-CYB, MT-ND1, MT-ND2, MT-ND3, MT-ND4, MT-ND4L, MT-ND5, MT-ND6, MT1A, MT1F, MT1G, MT1X, MT2A, MT4, MTA1, MTA2, MTA3, MTAP, MTARC1, MTARC2, MTBP, MTCH1, MTCH2, MTCL1, MTCL2,
MTCL3, MTCP1, MTDH, MTERF1, MTERF2, MTERF3, MTERF4, MTF1, MTF2, MTFMT, MTFP1, MTFR1, MTFR1L, MTFR2, MTG1, MTG2, MTHFD1, MTHFD1L, MTHFD2, MTHFD2L, MTHFR, MTHFS, MTHFSD, MTIF2, MTIF3,
MTLN, MTM1, MTMR10, MTMR11, MTMR12, MTMR14, MTMR3, MTMR4, MTMR7, MTMR8, MTMR9, MTNAP1, MTNR1A, MTNR1B, MTO1, MTOR, MTPAP, MTPN, MTR, MTRES1, MTREX, MTRF1L, MTRFR, MTRR, MTSS1,
MTSS2, MTURN, MTUS1, MTUS2, MTX1, MTX2, MTX3, MUC1, MUC12, MUC17, MUC19, MUC2, MUC20, MUC21, MUC22, MUC3A, MUC4, MUC5AC, MUC5B, MUCL1, MUL1, MUS81, MUTYH, MVB12A, MVB12B,
MVD, MVK, MVP, MX1, MX2, MXD1, MXD3, MXD4, MXI1, MXRA7, MXRA8, MYADM, MYADML2, MYB, MYBBP1A, MYBL2, MYBPC1, MYBPC2, MYBPH, MYBPHL, MYC, MYCBP, MYCBP2, MYCBPAP, MYCL,
MYCN, MYD88, MYEOV, MYG1, MYH10, MYH11, MYH13, MYH14, MYH6, MYH7, MYH7B, MYH9, MYL10, MYL11, MYL12A, MYL12B, MYL3, MYL4, MYL5, MYL6, MYL6B, MYL9, MYLIP, MYLK, MYMK,
MYMX, MYNN, MYO15A, MYO15B, MYO18A, MYO18B, MYO19, MYO1A, MYO1B, MYO1C, MYO1D, MYO1E, MYO1F, MYO1G, MYO1H, MYO3A, MYO5A, MYO5B, MYO5C, MYO6, MYO7A, MYO7B, MYO9A, MYO9B, MYOCD,
MYOF, MYOM1, MYOM2, MYOM3, MYORG, MYOT, MYOZ3, MYRF, MYRIP, MYSM1, MYT1, MYT1L, MYZAP, MZB1, MZF1, MZT1, MZT2A, MZT2B, N4BP1, N4BP2, N4BP2L2, N4BP3, NAA10, NAA11, NAA15,
NAA16, NAA20, NAA25, NAA30, NAA35, NAA38, NAA40, NAA50, NAA80, NAAA, NAALAD2, NAALADL1, NAALADL2, NAB1, NAB2, NABP1, NABP2, NACA, NACA2, NACC1, NACC2, NADK, NADK2, NADSYN1, NAE1,
NAF1, NAGA, NAGK, NAGLU, NAGPA, NAGS, NAIF1, NALCN, NALF1, NALF2, NAMPT, NANOS1, NANOS3, NANP, NANS, NAP1L1, NAP1L2, NAP1L3, NAP1L4, NAP1L5, NAPA, NAPEPLD, NAPG, NAPRT, NARF,
NARS1, NARS2, NASP, NAT1, NAT10, NAT14, NAT9, NAV1, NAV2, NAV3, NAXD, NAXE, NBAS, NBDY, NBEA, NBEAL1, NBEAL2, NBL1, NBN, NBPF1, NBPF12, NBPF3, NCAM1, NCAM2, NCAN,
NCAPD3, NCAPG, NCAPG2, NCAPH, NCAPH2, NCBP1, NCBP2, NCBP2AS2, NCBP2L, NCBP3, NCCRP1, NCDN, NCEH1, NCF4, NCK1, NCK2, NCKAP1, NCKAP1L, NCKAP5, NCKAP5L, NCKIPSD, NCLN, NCMAP, NCOA1, NCOA2,
NCOA3, NCOA4, NCOA5, NCOA6, NCOA7, NCOR2, NCR1, NCR2, NCR3, NCR3LG1, NCS1, NCSTN, NDC1, NDC80, NDE1, NDEL1, NDFIP1, NDFIP2, NDNF, NDOR1, NDRG1, NDRG2, NDRG4, NDST1, NDST2,
NDST3, NDST4, NDUFA1, NDUFA10, NDUFA11, NDUFA12, NDUFA13, NDUFA2, NDUFA3, NDUFA5, NDUFA6, NDUFA7, NDUFA9, NDUFAB1, NDUFAF1, NDUFAF2, NDUFAF3, NDUFAF4, NDUFAF5, NDUFAF6, NDUFAF7, NDUFAF8, NDUFB1, NDUFB10, NDUFB2,
NDUFB3, NDUFB5, NDUFB6, NDUFB7, NDUFB8, NDUFB9, NDUFC1, NDUFC2, NDUFC2-KCTD14, NDUFS1, NDUFS2, NDUFS3, NDUFS4, NDUFS5, NDUFS6, NDUFS7, NDUFS8, NDUFV1, NDUFV2, NDUFV3, NEB, NEBL, NECAB1, NECAB2, NECAB3,
NECAP1, NECAP2, NECTIN1, NECTIN2, NECTIN4, NEDD1, NEDD4, NEDD4L, NEDD8, NEDD8-MDP1, NEDD9, NEFH, NEFL, NEGR1, NEIL1, NEK1, NEK10, NEK11, NEK2, NEK3, NEK4, NEK5, NEK6, NEK7, NEK8,
NEK9, NELFA, NELFB, NELFCD, NELFE, NELL1, NELL2, NEMF, NEMP1, NEMP2, NENF, NEO1, NES, NET1, NETO1, NETO2, NEU1, NEURL1, NEURL1B, NEURL2, NEURL3, NEURL4, NEUROD1, NEUROD2, NEUROD4,
NEUROG1, NEUROG2, NEUROG3, NEXMIF, NEXN, NF1, NF2, NFAM1, NFASC, NFAT5, NFATC1, NFATC2, NFATC3, NFATC4, NFE2, NFE2L1, NFE2L2, NFE2L3, NFIA, NFIB, NFIC, NFIL3, NFIX, NFKB1, NFKB2,
NFKBIA, NFKBIB, NFKBID, NFKBIE, NFKBIL1, NFKBIZ, NFS1, NFU1, NFX1, NFXL1, NFYA, NFYB, NFYC, NGB, NGDN, NGEF, NGF, NGFR, NGLY1, NGRN, NHEJ1, NHERF1, NHERF2, NHLH1, NHLRC1,
NHLRC2, NHLRC3, NHLRC4, NHP2, NHS, NHSL1, NHSL2, NHSL3, NIBAN1, NIBAN2, NIBAN3, NICN1, NICOL1, NID1, NID2, NIF3L1, NIFK, NIM1K, NIN, NINJ1, NINJ2, NINL, NIP7, NIPA1, NIPA2,
NIPAL1, NIPAL2, NIPAL3, NIPAL4, NIPBL, NIPSNAP2, NIPSNAP3A, NIPSNAP3B, NISCH, NIT1, NKAIN1, NKAIN2, NKAIN3, NKAIN4, NKAP, NKAPD1, NKAPL, NKD2, NKG7, NKIRAS1, NKIRAS2, NKPD1, NKRF, NKTR, NKX1-1,
NKX1-2, NKX2-1, NKX2-5, NKX3-1, NKX3-2, NKX6-1, NKX6-2, NKX6-3, NLE1, NLGN1, NLGN2, NLGN3, NLK, NLN, NLRC3, NLRC5, NLRP1, NLRP14, NLRP6, NLRX1, NMB, NMD3, NME1, NME2, NME3,
NME4, NME5, NME6, NME7, NME9, NMNAT1, NMNAT2, NMRAL1, NMRK1, NMRK2, NMT1, NMT2, NMU, NMUR1, NNAT, NNMT, NOA1, NOAZFP, NOB1, NOBOX, NOC2L, NOC3L, NOC4L, NOCT, NOD1,
NOD2, NOG, NOL10, NOL11, NOL12, NOL3, NOL4, NOL4L, NOL6, NOL7, NOL8, NOL9, NOLC1, NOM1, NONO, NOP10, NOP14, NOP16, NOP2, NOP53, NOP56, NOP58, NOP9, NOPCHAP1, NOS1AP,
NOS3, NOSIP, NOSTRIN, NOTCH1, NOTCH4, NOTO, NOTUM, NOVA1, NOVA2, NOX5, NOXA1, NOXO1, NPAS1, NPAS2, NPAS3, NPAS4, NPAT, NPB, NPBWR1, NPBWR2, NPC1, NPC1L1, NPC2, NPDC1, NPEPL1,
NPEPPS, NPFF, NPHP1, NPHP3, NPHP4, NPHS1, NPIPB2, NPL, NPM1, NPM2, NPNT, NPPA, NPPB, NPPC, NPR1, NPR2, NPR3, NPRL2, NPRL3, NPTN, NPTX1, NPTX2, NPTXR, NPW, NPY,
NPY1R, NPY2R, NPY4R, NPY5R, NQO2, NR0B2, NR1D1, NR1D2, NR1H2, NR1H3, NR1H4, NR1I2, NR1I3, NR2C1, NR2C2, NR2E1, NR2E3, NR2F1, NR2F2, NR2F6, NR3C2, NR4A1, NR4A2, NR4A3, NR6A1,
NRARP, NRBF2, NRBP1, NRBP2, NRCAM, NRDC, NRDE2, NREP, NRF1, NRG1, NRG2, NRG3, NRG4, NRGN, NRIP1, NRIP3, NRK, NRN1, NRN1L, NRP1, NRP2, NRSN2, NRTN, NRXN1, NRXN2,
NRXN3, NSA2, NSD1, NSD2, NSD3, NSDHL, NSFL1C, NSG1, NSG2, NSL1, NSMAF, NSMCE1, NSMCE2, NSMCE3, NSMCE4A, NSMF, NSRP1, NSUN2, NSUN3, NSUN4, NSUN5, NSUN6, NSUN7, NT5C, NT5C1A,
NT5C2, NT5C3A, NT5C3B, NT5DC1, NT5DC2, NT5DC3, NT5DC4, NT5E, NT5M, NTAN1, NTAQ1, NTF3, NTF4, NTHL1, NTMT1, NTMT2, NTN1, NTN3, NTN4, NTN5, NTNG1, NTNG2, NTPCR, NTRK1, NTRK2,
NTRK3, NTS, NTSR1, NUAK1, NUAK2, NUB1, NUBP1, NUBP2, NUBPL, NUCB1, NUCB2, NUCKS1, NUCLEOLIN, NUDC, NUDCD1, NUDCD2, NUDCD3, NUDT1, NUDT10, NUDT11, NUDT12, NUDT13, NUDT14, NUDT15, NUDT16,
NUDT16L1, NUDT17, NUDT18, NUDT19, NUDT22, NUDT3, NUDT4, NUDT4B, NUDT5, NUDT6, NUDT7, NUDT8, NUDT9, NUF2, NUFIP1, NUFIP2, NUMA1, NUMB, NUMBL, NUP107, NUP133, NUP153, NUP155, NUP160, NUP188,
NUP205, NUP210, NUP210L, NUP214, NUP35, NUP37, NUP42, NUP43, NUP50, NUP54, NUP58, NUP62, NUP62CL, NUP85, NUP88, NUP98, NUPR1, NUS1, NUSAP1, NUTF2, NUTM1, NVL, NXF1, NXN, NXNL2,
NXPE3, NXPH1, NXPH3, NXPH4, NXT1, NXT2, NYAP1, NYAP2, NYNRIN, OAF, OARD1, OAS1, OAS2, OAS3, OASL, OAT, OAZ1, OAZ3, OBI1, OBP2B, OBSCN, OBSCN-AS1, OBSL1, OCA2, OCEL1,
OCIAD1, OCIAD2, OCLN, ODAD1, ODAD2, ODAD3, ODAD4, ODC1, ODF1, ODF2, ODF2L, ODR4, OFCC1, OFD1, OGA, OGDH, OGDHL, OGFOD1, OGFOD2, OGFOD3, OGFR, OGFRL1, OGG1, OGN, OGT,
OIP5, OIT3, OLA1, OLFM1, OLFM2, OLFML2A, OLFML2B, OLFML3, OLIG1, OLIG2, OMA1, OMD, OMG, ONECUT2, ONECUT3, OPA1, OPHN1, OPLAH, OPN1SW, OPN3, OPN4, OPRD1, OPRK1, OPRL1, OPRM1,
OPTN, OR10A3, OR10G7, OR10H3, OR10J3, OR10X1, OR10Z1, OR11G2, OR13A1, OR13J1, OR1A1, OR1F1, OR1J1, OR2A5, OR2AT4, OR2H1, OR2L13, OR2M4, OR4C12, OR4Q3, OR51B5, OR51B6, OR51D1, OR51E1, OR51Q1,
OR56A4, OR5B2, OR5T2, OR6J1, OR8K5, OR9K2, ORAI1, ORAI2, ORAI3, ORC1, ORC2, ORC3, ORC4, ORC5, ORC6, ORM2, ORMDL1, ORMDL2, ORMDL3, OS9, OSBP, OSBP2, OSBPL10, OSBPL11, OSBPL1A,
OSBPL2, OSBPL5, OSBPL6, OSBPL7, OSBPL8, OSBPL9, OSCAR, OSCP1, OSER1, OSGEP, OSGEPL1, OSGIN1, OSGIN2, OSM, OSMR, OSR1, OSR2, OST4, OSTF1, OSTM1, OTOA, OTOF, OTOG, OTOP2, OTOP3,
OTP, OTUB1, OTUB2, OTUD1, OTUD3, OTUD4, OTUD5, OTUD6B, OTUD7A, OTUD7B, OTULIN, OTX1, OTX2, OVCA2, OVCH1, OVGP1, OVOL1, OVOL2, OVOL3, OXA1L, OXCT1, OXER1, OXLD1, OXNAD1, OXSM,
OXSR1, OXTR, P2RX1, P2RX3, P2RX4, P2RX5, P2RX6, P2RY1, P2RY2, P2RY6, P2RY8, P3H1, P3H2, P3H3, P3H4, P4HA1, P4HA2, P4HA3, P4HB, P4HTM, PA2G4, PAAF1, PAAT, PABIR1, PABIR2,
PABIR3, PABPC1, PABPC1L, PABPC4, PABPN1, PABPN1L, PACC1, PACRG, PACRGL, PACS1, PACS2, PACSIN1, PACSIN2, PACSIN3, PADI1, PADI2, PADI4, PAEP, PAF1, PAFAH1B1, PAFAH1B2, PAFAH1B3, PAFAH2, PAG1, PAGE1,
PAGR1, PAH, PAICS, PAIP1, PAIP2, PAIP2B, PAK1, PAK1IP1, PAK4, PAK6, PALB2, PALD1, PALM, PALM2AKAP2, PALM3, PALMD, PALS1, PALS2, PAM, PAN2, PAN3, PANK1, PANK2, PANK3, PANK4,
PANO1, PANX1, PAOX, PAPLN, PAPOLA, PAPOLG, PAPPA2, PAPSS1, PAPSS2, PAQR3, PAQR4, PAQR5, PAQR6, PAQR7, PAQR8, PARD3, PARD3B, PARD6A, PARD6B, PARD6G, PARG, PARK7, PARL, PARM1, PARN,
PARP1, PARP10, PARP12, PARP14, PARP15, PARP16, PARP2, PARP3, PARP4, PARP6, PARP8, PARP9, PARPBP, PARS2, PARVA, PARVB, PARVG, PASK, PATE3, PATE4, PATJ, PATL1, PATL2, PATZ1, PAWR,
PAX2, PAX3, PAX4, PAX5, PAX6, PAX7, PAX8, PAX9, PAXBP1, PAXIP1, PAXX, PBDC1, PBK, PBLD, PBRM1, PBX1, PBX2, PBX3, PBX4, PC, PCBD1, PCBD2, PCBP1, PCBP2, PCBP3,
PCBP4, PCCA, PCCB, PCDH1, PCDH10, PCDH12, PCDH15, PCDH17, PCDH18, PCDH7, PCDH8, PCDH9, PCDHA11, PCDHA5, PCDHAC1, PCDHAC2, PCDHB10, PCDHB11, PCDHB13, PCDHB15, PCDHB16, PCDHB6, PCDHB8, PCDHB9, PCDHGA11,
PCDHGA2, PCDHGA7, PCDHGA8, PCDHGB5, PCDHGC3, PCDHGC4, PCED1A, PCED1B, PCF11, PCGF1, PCGF2, PCGF3, PCGF5, PCGF6, PCID2, PCIF1, PCK1, PCK2, PCLAF, PCLO, PCM1, PCMT1, PCMTD1, PCMTD2, PCNA,
PCNP, PCNT, PCNX1, PCNX2, PCNX3, PCNX4, PCOLCE, PCOLCE2, PCP2, PCP4, PCSK1, PCSK2, PCSK4, PCSK5, PCSK6, PCSK7, PCSK9, PCTP, PCYOX1, PCYOX1L, PCYT1A, PCYT2, PDAP1, PDCD10, PDCD11,
PDCD2, PDCD2L, PDCD4, PDCD5, PDCD6, PDCD6IP, PDCD7, PDCL, PDCL2, PDCL3, PDE10A, PDE11A, PDE12, PDE1B, PDE2A, PDE3A, PDE3B, PDE4A, PDE4B, PDE4C, PDE4D, PDE4DIP, PDE5A, PDE6B, PDE6C,
PDE6D, PDE6G, PDE7A, PDE7B, PDE8A, PDE8B, PDE9A, PDF, PDGFA, PDGFB, PDGFC, PDGFD, PDGFRA, PDGFRB, PDGFRL, PDHA1, PDHB, PDHX, PDIA2, PDIA3, PDIA4, PDIA5, PDIA6, PDIK1L, PDK1,
PDK2, PDK3, PDK4, PDLIM1, PDLIM2, PDLIM3, PDLIM4, PDLIM5, PDLIM7, PDP1, PDP2, PDPK1, PDPN, PDRG1, PDS5A, PDS5B, PDSS1, PDSS2, PDX1, PDXDC1, PDXK, PDXP, PDZD11, PDZD2, PDZD4,
PDZD7, PDZD8, PDZD9, PDZK1, PDZK1IP1, PDZRN3, PEA15, PEAK1, PEAK3, PEAR1, PEBP1, PEBP4, PECAM1, PECR, PEDS1, PEDS1-UBE2V1, PEF1, PEG10, PELI1, PELI2, PELI3, PELO, PELP1, PEMT, PENK,
PEPD, PER1, PER2, PER3, PERCC1, PERM1, PERP, PES1, PET117, PEX1, PEX10, PEX11A, PEX11B, PEX11G, PEX12, PEX13, PEX14, PEX19, PEX2, PEX26, PEX3, PEX39, PEX5, PEX5L, PEX6,
PF4, PF4V1, PFAS, PFDN1, PFDN2, PFDN4, PFDN5, PFDN6, PFKFB1, PFKFB2, PFKFB3, PFKFB4, PFKL, PFKM, PFKP, PFN1, PFN2, PFN3, PFN4, PGAM1, PGAM2, PGAM5, PGAP1, PGAP2, PGAP3,
PGAP4, PGAP6, PGBD1, PGBD2, PGBD3, PGBD4, PGBD5, PGCKA1, PGD, PGF, PGGHG, PGGT1B, PGK1, PGLS, PGM1, PGM2, PGM2L1, PGM3, PGM5, PGP, PGPEP1, PGR, PGRMC2, PGS1, PHACTR1
